# abnormal abdominal lymph node morphology

Organism: Mus musculus (genes given as human orthologs)
Source: Harmonizome dataset MPO Gene-Phenotype Associations
Set type: phenotype
Association: gene-phenotype associations from phenotyping studies of knockout mice
Measurement: association by various assays depending on phenotype

any structural anomaly of the visceral glands that are located in the abdomen (Mammalian Phenotype Ontology, MP_0009625)

Genes (39):
ANGPTL4 BIRC3 CCL25 CCR9 CEBPB F2R FOXP3 IFNG IKZF1 IL10RB IL2 IL25 IL2RG IL7 JAK3 LIPA LTA LTB LTBR MAP3K14 NFKB2 NKX2-3 PRKDC PTGS2 RELB
RNF128 RRM2B RUNX3 S1PR3 SHARPIN SMAD3 SPHK1 TCIRG1 TNF TNFRSF11A TNFSF11 TOX TP53 TXNIP

Link: http://www.informatics.jax.org/searches/Phat.cgi?id=MP:0009625
